# Reduced epidermal kindlin-1 expression

Organism: Homo sapiens
Source: Human Phenotype Ontology gene annotations

Lower than normal amount of kindlin-1 in the epidermis.

Genes with this phenotype in their diseases (1):
- FERMT1 (FERM domain containing kindlin 1): Kindler syndrome (OMIM:173650, 3/3)

Identifier: HP:6000714
Parent terms: is a Abnormal epidermal protein expression
